# hsa-miR-4491

Organism: Homo sapiens
Source: Harmonizome dataset TargetScan Predicted Nonconserved microRNA Targets
Set type: microRNA
Association: target gene-microRNA associations predicted using nonconserved miRNA seed sequences
Measurement: association by computational motif search

Genes (356):
ZDHHC15, SANBR, SLC39A13, ZNF326, C2orf78, STEAP3, OR11A1, KLC4, OLFM3, RPL26L1, SCAI, CKLF, SLC25A40, ITM2B, MID1, DISC1, SPACA7, IKBIP, NIPSNAP2, ACO1, RHBDD1, ZSCAN12, UHMK1, SMIM14, KCNH7,
P2RY13, DCAF13, TRAM1, CPNE8, ZPR1, MSTN, SPCS2, EIF2AK1, SLC5A12, KLHL6, SIPA1L2, RUFY3, ATP2C1, MTRF1L, B3GALT2, KLF15, AGTR1, DTX4, PLEKHB2, MTRNR2L1, NLRC3, SCARA3, TMEM182, NSD3, DNAJC9,
NDUFAF5, GUCY1B1, LAMP3, RERE, SLAMF1, RIMBP2, TRIM7, CETN2, PLA2G12A, OCLN, ZNF225, EPS8, KIR2DL5B, FYRD1, SIGLEC8, FLJ44635, CTSH, ASPH, FAM216B, TNFSF15, MYO19, YWHAQ, RSPO1, TRNAU1AP, DDI1,
SPG7, DPT, LIPG, KRT2, JPT1, FDXACB1, TMEM163, DYNC1I1, CHMP1B, EFHC1, TMPRSS4, PDAP1, APLF, SIRPA, GJB2, ZFYVE16, JMY, MRAS, SLC28A1, ADH5, PAX4, ATP10B, PRLR, RCCD1, COQ9,
TBC1D2B, FZD6, SCG3, BIN3, ZNF561, GPR22, PARM1, GRPEL1, TAFA4, SYF2, ZNF705A, HDGF, POP1, TEP1, PTPN21, KCND1, DSTN, NAA25, HDAC9, CNTD1, SPPL3, ZNF548, KCNJ5-AS1, PARG, JAKMIP3,
MAPKAPK5, LINC02915, CDH5, SCCPDH, EBPL, EPG5, SLC25A46, HIVEP2, AHSA1, FOLR3, DTNA, PGPEP1, TRIT1, APEX1, C8orf34, VANGL1, IGSF10, SLC2A2, ABHD17C, DHFR, ZSCAN20, IP6K2, EMILIN2, BEAN1, BMERB1,
PDSS1, PPP1R1C, PDE4DIP, GTPBP4, SLCO1B1, GABRA6, EFNB2, MMP20, ZNF551, SNX20, GCNT4, CNTN3, MSL3, DIPK1A, SARM1, BCKDHB, NTRK2, BBX, CCR4, CLIP3, MMGT1, RIMS2, FBXO38, VANGL2, EGFL6,
MLLT10, RASA1, AK9, POPDC3, VBP1, DAZ3, DAZ2, ZSWIM6, DAZ1, CC2D1B, DAZ4, PLAA, GPR12, SLITRK1, FCMR, EMP2, NKAPD1, MDGA2, XRRA1, KRTAP4-3, VSIG1, C2orf69, ADAMTS19, GALNT16, C1QTNF7,
GPM6B, PRR23B, SRXN1, RAB5A, YAP1, PDIA5, FEZ1, PLPPR5, SH3BP2, ANXA11, LINC02872, ZDHHC17, MAP7D2, CSNK1A1L, PABPC4L, AADAC, SLC24A2, MMADHC, C5orf15, PTGER3, GEN1, ZNF706, PCSK1, ROBO2, DKK4,
LOC728819, PTGFR, LINC02909, POF1B, ZNF331, NDST3, SRSF12, CYP39A1, ZNF514, ZSWIM7, INPP5K, C1orf52, ARPP19, SLC6A13, ZNF253, CALML4, BTNL3, RNASEH1, C2CD4B, IQCH, DNAJA2, SPON1, ZFAND4, RGS4, LRCH1,
MACC1, DCTD, C1orf226, GPD2, KRTAP1-5, ZBTB8B, LRATD2, CWC27, VAMP4, SLC5A6, FYB2, ENY2, RPS6KC1, MRPL44, TFDP3, E2F6, SH3BGRL2, GNAI1, PTPRH, PSG1, CCM2L, SDR9C7, SEMA6C, RDH8, FCGR2C,
DNAJB9, NEIL1, GATAD1, NUAK1, ITGBL1, ZNF230, AJUBA, PRMT2, USP6NL, ANKMY2, PVR, EMB, TMEM41A, TIGD6, SACS, PFKM, NEGR1, RPTN, SLC35F3, SUMO4, RFTN2, MAP4K2, VTCN1, MAPRE1, KIAA1671,
PDGFD, IL12A, AXL, NOL3, ATP8B4, SFXN1, LCOR, MAP6, SENP8, ATXN7L3, LOC401052, NKPD1, BTLA, CRBN, THAP9, SOX10, UPP2, TMOD1, RNF34, TMEM125, MASP1, CA8, VPS13B, TRIP13, TEX2,
DAPK1, LHFPL3, ARHGAP26, CEP170, CCDC6, PRSS57, EID2, LRRFIP1, PLPP6, ASB15, IL1R1, ZPLD1, SRP9, HUNK, SEPTIN2, RCBTB1, CYP2C18, SNED1, CERKL, ZNF146, VPS13D, AMOTL1, ADAP2, ERBB3, SEC22A,
ACSL6, NMT2, HOOK1, KIF1A, ATXN7L1, YOD1

Link: http://www.targetscan.org/cgi-bin/targetscan/vert_70/targetscan.cgi?mirg=hsa-miR-4491
